Organism: Schizosaccharomyces pombe
Source: Gene Ontology annotations
Aspect: molecular function
Evidence codes: IBA biological aspect of ancestor

Genes annotated directly (1):
- cch1: enables, IBA

GO term: high voltage-gated calcium channel activity
Enables the transmembrane transfer of a calcium ion by a high voltage-gated channel. A high voltage-gated channel is a channel whose open state is dependent on high voltage across the membrane in which it is embedded.
Identifier: GO:0008331
Synonyms: high voltage gated calcium channel activity; high voltage-dependent calcium channel activity
Parent terms: is a voltage-gated calcium channel activity
